negative regulation of non-membrane spanning protein tyrosine kinase activity (GO:1903996)
Homo sapiens, miEAA, GO Annotations mature

microRNAs (1):
hsa-miR-138-5p
